# phospholipase binding

Organism: Mus musculus
Source: miEAA, miRPathDB GO Molecular function mature

microRNAs (1):
- mmu-miR-186-5p
